motor activity (GO:0003774)
Saccharomyces cerevisiae, YeastEnrichr library GO Molecular Function 2018

Set type: genes annotated to a Gene Ontology molecular function

Genes (13):
- CIK1 (Cik1p)
- CIN8 (kinesin motor protein CIN8)
- DYN3 (dynein light intermediate chain)
- KAR3 (Kar3p)
- KIP1 (Kip1p)
- KIP2 (Kip2p)
- KIP3 (tubulin-dependent ATPase KIP3)
- MYO1 (myosin 1)
- MYO2 (myosin 2)
- MYO3 (myosin 3)
- MYO4 (myosin 4)
- MYO5 (myosin 5)
- SMY1 (Smy1p)
